Disease: nephrotic syndrome type 7
Species: Rattus norvegicus
Database: Alliance of Genome Resources disease annotations
Description: A familial nephrotic syndrome characterized by onset in the first decade of life of progressive renal disease with proteinuria and membranoproliferative glomerulonephritis that has material basis in homozygous or compound heterozygous mutation in the DGKE gene on chromosome 17q22.
Identifier: DOID:0080388
Synonyms: Ig-mediated membranoproliferative glomerulonephritis; Ig-mediated MPGN; immunoglobulin-mediated membranoproliferative glomerulonephritis; immunoglobulin-mediated MPGN; nephrotic syndrome type 7, with membranoproliferative glomerulonephritis; NPHS7
Parent terms: is a autosomal recessive disease; is a familial nephrotic syndrome; is a membranoproliferative glomerulonephritis
Evidence codes: IEA electronic annotation

Associated genes (1):
- Dgke (diacylglycerol kinase epsilon): implicated via orthology, IEA based on DGKE (Hsa)
